# Highly expressed in Hepatocyte

Organism: Homo sapiens
Source: miEAA, Cellular miRNAome Highly expressed mature

microRNAs (10):
hsa-miR-148a-3p, hsa-miR-27a-3p, hsa-miR-146b-5p, hsa-miR-122-5p, hsa-miR-192-5p, hsa-miR-26a-5p, hsa-miR-22-3p, hsa-let-7a-5p, hsa-miR-92a-3p, hsa-miR-21-5p
